# positive regulation of lymphoid progenitor cell differentiation

Organism: Bos taurus
Source: Gene Ontology annotations
Aspect: biological process
Evidence codes: IEA electronic annotation; ISS sequence or structural similarity

Any process that activates or increases the frequency, rate or extent of lymphoid progenitor cell differentiation.

Genes annotated directly (1):
- ZNHIT1 (zinc finger HIT-type containing 1): involved in, ISS; IEA

Further genes annotated to more specific terms (2):
NUDT21, ZBTB1

Identifier: GO:1905458
Synonyms: up regulation of lymphoid progenitor cell differentiation; up-regulation of lymphoid progenitor cell differentiation; upregulation of lymphoid progenitor cell differentiation
Parent terms: is a positive regulation of hematopoietic progenitor cell differentiation; is a regulation of lymphoid progenitor cell differentiation
Regulates: positively regulates lymphoid progenitor cell differentiation
Child terms with annotated genes: positive regulation of pro-T cell differentiation (1); positive regulation of pro-B cell differentiation (1)
